heparin binding
Rattus norvegicus, Gene Ontology annotations

Binding to heparin, a member of a group of glycosaminoglycans found mainly as an intracellular component of mast cells and which consist predominantly of alternating alpha-(1->4)-linked D-galactose and N-acetyl-D-glucosamine-6-sulfate residues.

Identifier: GO:0008201
Parent terms: is a glycosaminoglycan binding; is a sulfur compound binding
Aspect: molecular function
Evidence codes: IBA biological aspect of ancestor; IDA direct assay; IEA electronic annotation; IPI physical interaction; ISO sequence orthology; ISS sequence or structural similarity; NAS non-traceable author statement; TAS traceable author statement

Genes annotated directly (35):
- Adgrg1 (adhesion G protein-coupled receptor G1): enables, ISS; IBA; IEA; ISO
- Bmp7 (bone morphogenetic protein 7): enables, IDA PMID:12927798
- Bsph1 (binder of sperm protein homolog 1): enables, IBA; IEA; ISO
- Bsph2: enables, IBA; IEA
- Ccl2 (C-C motif chemokine ligand 2): enables, IPI with heparin PMID:16127145
- Ccl5 (C-C motif chemokine ligand 5): enables, IDA PMID:21052646
- Ccn1 (cellular communication network factor 1): enables, TAS PMID:11897702; IBA
- Ccn2 (cellular communication network factor 2): enables, TAS PMID:12193543; IBA; ISO
- Col11a1 (collagen type XI alpha 1 chain): enables, IDA PMID:17062562
- Col23a1 (collagen type XXIII alpha 1 chain): enables, IPI with PubChem_Compound:772 PMID:12644459
- Col5a1 (collagen type V alpha 1 chain): enables, IDA PMID:10852920; ISO
- Colq (collagen like tail subunit of asymmetric acetylcholinesterase): enables, IDA PMID:12684510; IBA
- Ecm2 (extracellular matrix protein 2): enables, IBA; IEA; ISO
- Fgf10 (fibroblast growth factor 10): enables, ISS; IEA; ISO
- Fgf7 (fibroblast growth factor 7): enables, IDA PMID:9843417
- Hbegf (heparin-binding EGF-like growth factor): enables, IBA; IEA; ISO
- Hmgb1 (high mobility group box 1): enables, IDA PMID:11279268; TAS PMID:1885601
- Impg1 (interphotoreceptor matrix proteoglycan 1): enables, ISS
- Impg2 (interphotoreceptor matrix proteoglycan 2): enables, IBA; ISO
- Lipc (lipase C, hepatic type): enables, IDA PMID:10681410
- Mcpt4 (mast cell protease 4): enables, IDA PMID:11896050
- Mdk (midkine): enables, ISS; IEA; ISO
- Mmp7 (matrix metallopeptidase 7): enables, IDA PMID:10660581
- Nell1 (neural EGFL like 1): enables, IDA PMID:10548494; IBA; IEA
- Nell2 (neural EGFL like 2): enables, IDA PMID:10548494; IBA; IEA
- Pla2g5 (phospholipase A2, group V): enables, IDA PMID:9603953
- Prelp (proline and arginine rich end leucine rich repeat protein): enables, IDA PMID:11007795; IBA
- Prg2 (proteoglycan 2, pro eosinophil major basic protein): enables, NAS PMID:11319227
- Ptn (pleiotrophin): enables, IDA PMID:16226713; IPI with heparin PMID:8567685; ISO
- Serpinc1 (serpin family C member 1): enables, IDA PMID:7362830
- Serpine2 (serpin family E member 2): enables, IDA PMID:19167525; IEA; ISO
- Smoc2 (SPARC related modular calcium binding 2): enables, IBA; ISO
- Tgfbr3 (transforming growth factor beta receptor 3): enables, IDA PMID:8106553
- Tmem184a (transmembrane protein 184A): enables, ISS
- Vtn (vitronectin): enables, IDA PMID:8804356

Genes annotated directly: enables, ISS; ISO (11):
- Aoc1 (amine oxidase, copper containing 1)
- Apoe (apolipoprotein E)
- Fgf1 (fibroblast growth factor 1)
- Fgfr1 (Fibroblast growth factor receptor 1)
- Fgfr4 (fibroblast growth factor receptor 4)
- Furin (furin (paired basic amino acid cleaving enzyme))
- Hdgf (heparin binding growth factor)
- Lpl (lipoprotein lipase)
- Pf4 (platelet factor 4)
- Prss57 (serine protease 57)
- Ptprs (protein tyrosine phosphatase, receptor type, S)

Genes annotated directly: enables, IEA; ISO (27):
- Aamp (angio-associated, migratory cell protein)
- Adamts15 (ADAM metallopeptidase with thrombospondin type 1 motif, 15)
- Adamts5 (ADAM metallopeptidase with thrombospondin type 1 motif, 5)
- Alk (ALK receptor tyrosine kinase)
- Ccdc80 (coiled-coil domain containing 80)
- Cfh (complement factor H)
- Cxcl10 (C-X-C motif chemokine ligand 10)
- Elane (elastase, neutrophil expressed)
- Fbn1 (fibrillin 1)
- Fgfbp3 (fibroblast growth factor binding protein 3)
- Fgfrl1 (fibroblast growth factor receptor-like 1)
- Gpnmb (glycoprotein nmb)
- Grem2 (gremlin 2, DAN family BMP antagonist)
- Hsd17b12 (hydroxysteroid (17-beta) dehydrogenase 12)
- Liph (lipase H)
- Lipi (lipase I)
- Mpo (myeloperoxidase)
- Mstn (myostatin)
- Postn (periostin)
- Reg4 (regenerating family member 4)
- Rspo1 (R-spondin 1)
- Rspo3 (R-spondin 3)
- Thbs1 (thrombospondin 1)
- Thbs3 (thrombospondin 3)
- Tnxb (tenascin XB)
- Twsg1 (twisted gastrulation BMP signaling modulator 1)
- Vegfa (vascular endothelial growth factor A)

Genes annotated directly: enables, ISO (46):
- Pcolce2 (procollagen C-endopeptidase enhancer 2)
- Col25a1 (collagen type XXV alpha 1 chain)
- Rpl29 (ribosomal protein L29)
- H1f1 (H1.1 linker histone, cluster member)
- Pcolce (procollagen C-endopeptidase enhancer)
- Crispld2 (cysteine-rich secretory protein LCCL domain containing 2)
- Ang (angiogenin)
- Pla2g2d (phospholipase A2, group IID)
- Comp (cartilage oligomeric matrix protein)
- Nav2 (neuron navigator 2)
- Selp (selectin P)
- Defb15 (defensin beta 15)
- Cfhr4 (complement factor H-related 4)
- Chrd (chordin)
- Apob (apolipoprotein B)
- Cxcl11 (C-X-C motif chemokine ligand 11)
- Adamts1 (ADAM metallopeptidase with thrombospondin type 1 motif, 1)
- Bmp4 (bone morphogenetic protein 4)
- Pcsk6 (proprotein convertase subtilisin/kexin type 6)
- Col13a1 (collagen type XIII alpha 1 chain)
- Rpl22 (ribosomal protein L22)
- Tpsb2 (tryptase beta 2)
- Rspo2 (R-spondin 2)
- Ndnf (neuron-derived neurotrophic factor)
- Pdcd5 (programmed cell death 5)
- Ctsg (cathepsin G)
- Fbln7 (fibulin 7)
- Zfp207 (zinc finger protein 207)
- Apoa5 (apolipoprotein A5)
- C20h6orf15 (similar to human chromosome 6 open reading frame 15)
- Sfrp1 (secreted frizzled-related protein 1)
- Lamc2 (laminin subunit gamma 2)
- Thbs4 (thrombospondin 4)
- Adamtsl5 (ADAMTS-like 5)
- Efemp2 (EGF-like fibulin extracellular matrix protein 2)
- Defb34 (defensin beta 34)
- Fgf14 (fibroblast growth factor 14)
- Itgam (integrin subunit alpha M)
- Eva1c (eva-1 homolog C)
- Cxcl13 (C-X-C motif chemokine ligand 13)
- Fgf12 (fibroblast growth factor 12)
- Ptch1 (patched 1)
- Ltf (lactotransferrin)
- Ptprc (protein tyrosine phosphatase, receptor type, C)
- F2 (coagulation factor II, thrombin)
- Slit2 (slit guidance ligand 2)

Genes annotated directly: enables, IEA (6):
- Aplp1 (amyloid beta precursor like protein 1)
- Aplp2 (amyloid beta precursor like protein 2)
- App (amyloid beta precursor protein)
- Col5a3 (collagen type V alpha 3 chain)
- Lrpap1 (LDL receptor related protein associated protein 1)
- Prss34 (protease, serine, 34)

Genes annotated directly: enables, IBA (7):
- Ccn3 (cellular communication network factor 3)
- Ccn4 (cellular communication network factor 4)
- Ccn5 (cellular communication network factor 5)
- Lgr4 (leucine-rich repeat-containing G protein-coupled receptor 4)
- Lgr6 (leucine-rich repeat-containing G protein-coupled receptor 6)
- Slit1 (slit guidance ligand 1)
- Slit3 (slit guidance ligand 3)

Genes annotated directly: enables, ISS; IBA; ISO (4):
- Hrg (histidine-rich glycoprotein)
- Hrgl1 (histidine-rich glycoprotein like 1)
- Rtn4r (reticulon 4 receptor)
- Rtn4rl1 (reticulon 4 receptor-like 1)

Shown not to apply (1):
- Hdgf : enables, ISO
